congenital myasthenic syndrome 4C
Homo sapiens, Rat Genome Database disease ontology annotations

A congenital myasthenic syndrome characterized by autosomal recessive inheritance of postsynaptic neuromuscular junction defects, early-onset muscle weakness, and low amplitude of the miniature endplate potential and current that has material basis in homozygous or compound heterozygous mutation in the CHRNE gene on chromosome 17p13.

Identifier: DOID:0110679
Synonyms: CMS1D; CMS4C; CMS Id; congenital myasthenic syndrome 4C, associated with acetylcholine receptor deficiency; congenital myasthenic syndrome associated with acetylcholine receptor deficiency; congenital myasthenic syndrome type Id
Parent terms: is a autosomal recessive disease; is a congenital myasthenic syndrome 4
Evidence codes: EXP inferred from experiment; IAGP association of genotype and phenotype; ISS sequence or structural similarity

Genes annotated directly (6):
- ASL (argininosuccinate lyase): IAGP from ClinVar PMID:25741868
- CHAT (choline O-acetyltransferase): IAGP from ClinVar PMID:12548525; IAGP from ClinVar PMID:25741868
- CHRNB1 (cholinergic receptor nicotinic beta 1 subunit): IAGP from ClinVar; IAGP from ClinVar PMID:17576681; IAGP from ClinVar PMID:18414213; 2 more
- CHRNE (cholinergic receptor nicotinic epsilon subunit): EXP from CTD; IAGP from ClinVar; IAGP from OMIM; 4 more
- GFPT1 (glutamine--fructose-6-phosphate transaminase 1): EXP from CTD; IAGP from ClinVar PMID:23794683; IAGP from ClinVar PMID:25741868
- MUSK (muscle associated receptor tyrosine kinase): EXP from CTD; IAGP from ClinVar PMID:16199547; IAGP from ClinVar PMID:25741868
